congenital stationary night blindness 1G
Mus musculus, Alliance of Genome Resources disease annotations

A congenital stationary night blindness characterized by autosomal recessive inheritance that has material basis in homozygous mutation in the GNAT1 gene on chromosome 3p21.

Identifier: DOID:0110714
Synonyms: congenital stationary night blindness type 1G; CSNB1G
Parent terms: is a congenital stationary night blindness; is a autosomal recessive disease
Evidence codes: IEA electronic annotation

Associated genes (1):
- Gnat1 (G protein subunit alpha transducin 1): implicated via orthology, IEA based on GNAT1 (Hsa)
